# ZGLP1 (zinc finger GATA like protein 1)

Organism: Homo sapiens
Source: ChEA3 tissue library, prostate
Content: genes co-expressed with the factor in samples of this tissue

Co-expressed genes (300):
CDPF1, TSSK6, TSEN54, MRPL38, ANAPC11, PRR22, MRPS26, TIMM44, SERF2, CTA-963H5.5, NAA10, C19orf38, PET100, TELO2, NANOS3, CHTF18, RPS28, PSMA7, FASTK, NAT9, MRPL2, NDUFC2, TSSC4, LSM7, MKS1,
SNRPB2, RSAD1, CCER2, QTRT1, MRPL27, ITPA, RPL21P67, MAFIP, FBXL6, RPS19, HAUS7, PSMC5, PIH1D1, PHPT1, TAFAZZIN, MRPL21, BANF1, ARL16, TMED9, EDEM2, GADD45GIP1, PSMD13, SRSF2, DHPS, ZNF598,
MYPOP, MYDGF, NDUFA13, DUS1L, SRRT, SNRPF, METTL26, PSMC4, PSMB5, NDUFB7, NDUFA6, PFDN6, CIAO2B, FKBP3, NPEPL1, TARBP2, POLR2G, IDH3B, SSNA1, IFT52, RP1-159M24.1, ATP5MC1, TMED1, SNRPB, ZFYVE19,
EIF3LP2, MCRS1, RPS10P5, MRPL18, FAU, COASY, GPS1, WDR83OS, MRPL12, CCDC137, WDR46, COG4, UQCR11, ATP5MG, AC002310.17, RAET1K, EPOR, URM1, U2AF2, RP11-104G3.7, UBXN1, AARSD1, NGDN, RP11-715J22.1, ZMYND19,
MICOS13, HMBS, PIR, DDX39A, SOD1, CIAPIN1, DDX49, CDK5RAP1, HSD17B10, VPS28, ATP5PO, TSR3, SAMD1, RPL23AP41, FBXW9, ERH, ELOB, FAM174C, MRPL54, RP11-324H7.1, PFDN2, PBX4, FARSA, SAP30BP, RPL21P132,
UBA52, RFXANK, CFAP298, PAXX, SUGP1, RHOT2, PSMA1, C1GALT1C1, BUD23, SIRT6, UBL5, COX4I1, NME1, PSMC3, SNU13, ZNF524, IFI27L1, LMAN2, SUMO2, ADRM1, SNAPC2, RP11-407P2.1, NDUFA8, FAM32A, SSR4,
OXLD1, YIF1A, MTFP1, CTD-2587H24.1, ECI1, RP4-583P15.15, NR2F6, HYAL2, RPL31P63, RPS27AP1, ERGIC3, COPZ1, EDF1, RPL21P111, NAT14, MRPL4, HMGB1P26, ABCF3, AC008694.2, RPL35P9, RPL21P2, B3GAT3, EMC9, ACTR5, CLEC14A,
CDC37, SLC25A6P4, NPM1P32, MSTO1, RP11-3D23.1, RP11-307L3.2, PYCR1, SCRN2, MCTS1, BTF3P10, PGDP1, RPL34P27, LIME1, GAPDHP21, RPS19BP1, ARPC3P5, PSMC1P9, HSBP1, RPL8, RP11-1099M24.8, CTB-50L17.10, FAM50A, C19orf53, YWHAZP2, RPL18A,
RPS26P8, POLR2E, RTF2, ELP5, SLC52A2, RP11-114F3.2, RPP21, IGSF23, UBE2D3P1, AP000281.1, MYL12AP1, RPL7P24, CARD16, BCAP31, AC000095.9, DPM2, AC068522.4, RP11-793I11.1, SLC25A39, ROMO1, CENPT, YIPF2, PCP2, LPAR2, ZNF705B,
DHRS4L2, PAM16, PUF60, MRPL17, H3C9P, SELENOH, CTD-2302E22.1, RPS15AP38, SLC25A5P2, MBD3, VPS16, RPS4XP20, SEC61B, RPUSD1, ERP29P1, POP7, RPL7AP64, VKORC1, SDR39U1, CETP, RP3-399J4.2, HIRIP3, RP1-101K10.4, TRIR, RP1-181J22.1,
CYC1, RP11-179A10.2, RABGGTA, FTLP15, TRAV8-5, CUEDC2, WI2-2334D6.1, MRPS18B, RP11-20O24.4, RP11-696L21.2, FABP5P10, PSMG2, RPS7P13, RPLP0P7, RBX1, PPAN, RP11-61K20.1, MTND4LP1, MRPS34, MRPL51, OR1L8, RP11-274E7.2, SLC25A6P2, AKR1B1P7, HARS1,
FDPSP5, MED19, HNRNPA1P23, RAB11AP1, UBBP5, TUFM, ATP5PBP6, AC004692.5, PDCD5, RPL35P1, DYNLL1, VARS2, NDUFAF8, RP11-408P14.1, COPE, RPL27AP8, RPL19, DAXX, FTLP5, PRPF6, HMGB1P29, TUT1, RPL21P4, RP11-10D7.5, RP1-290F12.3
